Organism: Homo sapiens
Source: Harmonizome dataset Rummagene Transcription Factor Associations 2026
Set type: transcription factor
Association: gene-transcription factor associations from automated text-mining of biomedical literature
Measurement: association by text-mining

Genes (10):
- BCL3 (BCL3 transcription coactivator)
- CEBPD (CCAAT enhancer binding protein delta)
- EDN1 (endothelin 1)
- IER5 (immediate early response 5)
- IL1A (interleukin 1 alpha)
- LITAF (lipopolysaccharide induced TNF factor)
- PPP1R15A (protein phosphatase 1 regulatory subunit 15A)
- RELB (RELB proto-oncogene, NF-kB subunit)
- RIPK2 (receptor interacting serine/threonine kinase 2)
- SMAD3 (SMAD family member 3)

Gene set: PMC12146336-Data_Sheet_1.pdf-134-KLF10_KLF10
Study: PMC12146336
